Organism: Homo sapiens
Source: Orphanet rare diseases and associated genes

Associated genes (1):
- COX4I2 (cytochrome c oxidase subunit 4I2): disease-causing germline mutation(s)

Disease: Pancreatic insufficiency-anemia-hyperostosis syndrome
A rare syndromic mitochondrial disease characterized by exocrine pancreatic insufficiency, dyserythropoietic anemia, and calvarial hyperostosis.
Identifier: ORPHA:199337
Parent terms: is a Mitochondrial oxidative phosphorylation disorder due to nuclear DNA anomalies; is a Rare pancreatic disease; is a Constitutional dyserythropoietic anemia; is a Genetic pancreatic disease
